pyridoxal phosphatase activity
Rattus norvegicus, Gene Ontology annotations

Catalysis of the reaction: pyridoxal 5'-phosphate + H2O = pyridoxal + phosphate.

Identifier: GO:0033883
Parent terms: is a phosphatase activity
Aspect: molecular function
Evidence codes: IBA biological aspect of ancestor; IEA electronic annotation; ISO sequence orthology; ISS sequence or structural similarity

Genes annotated directly (3):
- Alpl (alkaline phosphatase, biomineralization associated): enables, ISS; IEA; ISO
- Pdxp (pyridoxal phosphatase): enables, IEA; ISS; IBA; ISO
- Phospho2 (phosphatase, orphan 2): enables, IEA; ISS; ISO
